Organism: Candida tropicalis MYA-3404
Source: Gene Ontology annotations
Aspect: biological process
Evidence codes: IEA electronic annotation

Genes annotated directly (2):
- CTRG_02977 (uncharacterized protein): acts upstream of or within, IEA
- CTRG_02976 (protein-S-isoprenylcysteine carboxyl O-methyltransferase): acts upstream of or within, IEA

GO term: C-terminal protein methylation
The methylation of the C-terminal amino acid of a protein.
Identifier: GO:0006481
Synonyms: C-terminal protein amino acid methylation
Parent terms: is a protein methylation; is a C-terminal protein amino acid modification
